Relations of Homo sapiens GABRG3 in curated interaction databases, through Pathway Commons

GABRG3 interacts with DDRGK1 (BioGRID) [PMID 32807901]; GABARAP (HPRD) [PMID 11948245]; GABRA1 (BioGRID/HPRD) [PMID 8175718, 11278514]; GABRA2 (HPRD) [PMID 8175718]; GABRA3 (HPRD) [PMID 8175718]; GABRA4 (HPRD) [PMID 8175718]; GABRA6 (HPRD) [PMID 8175718]; GABRB2 (HPRD) [PMID 8175718]; GABRB3 (HPRD) [PMID 8175718]; USP48 (BioGRID) [PMID 36607699].